GO term: 8-oxo-GDP phosphatase activity
Species: Xenopus tropicalis
Database: Gene Ontology annotations
Description: Catalysis of the reaction 8-oxo-GDP + H2O = 8-oxo-GMP + phosphate.
Identifier: GO:0044716
Parent terms: is a nucleoside diphosphate phosphatase activity
Aspect: molecular function
Evidence codes: IBA biological aspect of ancestor

Genes annotated directly (1):
- nudt18 (nudix hydrolase 18): enables, IBA
